# MORACIN C

Organism: Homo sapiens
Source: Probes & Drugs

Targets (10):
- ALOX12 (arachidonate 12-lipoxygenase, 12S type): biochemical pActivity 6.68
- ALOX15 (arachidonate 15-lipoxygenase): biochemical pActivity 5.92
- ALOX5 (arachidonate 5-lipoxygenase): biochemical pActivity 5.63
- FABI: biochemical pActivity 4.08
- PDE4B (phosphodiesterase 4B): biochemical pActivity 4.74
- PDE4D (phosphodiesterase 4D): biochemical pActivity 4.58
- PNLIP (pancreatic lipase): biochemical pActivity 4.5
- PPO2: biochemical pActivity 5.64
- PTPN1 (protein tyrosine phosphatase non-receptor type 1): biochemical pActivity 4.99
- XDH (xanthine dehydrogenase): biochemical pActivity 6.6
